Organism: Mus musculus
Source: Gene Ontology annotations
Aspect: biological process
Evidence codes: IDA direct assay; IEA electronic annotation; ISO sequence orthology

Genes annotated directly (2):
- Apoa4 (apolipoprotein A-IV): involved in, IEA; ISO
- Apom (apolipoprotein M): involved in, IDA PMID:22204862; IEA; ISO

GO term: negative regulation of plasma lipoprotein oxidation
Any process that stops, prevents, or reduces the frequency, rate or extent of lipoprotein particle oxidation, occurring in the blood plasma.
Identifier: GO:0034445
Parent terms: is a regulation of plasma lipoprotein oxidation; is a negative regulation of cellular component organization; is a negative regulation of multicellular organismal process
Regulates: negatively regulates plasma lipoprotein particle oxidation
